Relations of Homo sapiens SHB in curated interaction databases, through Pathway Commons

SHB interacts with ABL1 (IntAct/BioGRID) [PMID 17112510]; AFDN (BioGRID) [PMID 34079125]; AR (IntAct/BioGRID) [PMID 24728074]; ATG9A (BioGRID) [PMID 34369648]; BICD1 (BioGRID) [PMID 28718761]; C11orf52 (BioGRID) [PMID 34079125]; CALM1 (BioGRID) [PMID 33961781]; CALM2 (BioGRID) [PMID 33961781]; CALM3 (BioGRID) [PMID 33961781]; CAV1 (BioGRID) [PMID 34079125]; CDH1 (BioGRID) [PMID 25468996]; CRK (BioGRID/HPRD) [PMID 10964504]; CUL3 (BioGRID) [PMID 35563538]; CXADR (BioGRID) [PMID 34079125]; DDX39A (BioGRID) [PMID 32393512]; DTX2 (BioGRID) [PMID 35198878]; EGFR (BioGRID) [PMID 22973453]; EGLN3 (IntAct/BioGRID) [PMID 26972000]; EPHA1 (IntAct) [PMID 31413325]; EPHA2 (IntAct/BioGRID) [PMID 35384245]; EPHA7 (IntAct/BioGRID) [PMID 35384245]; EPS8 (BIND/BioGRID/HPRD) [PMID 7537362]; ERBB2 (BioGRID) [PMID 22973453]; ERBB3 (BioGRID) [PMID 22973453]; ERBB4 (BioGRID) [PMID 22973453].
SHB interacts with FBLIM1 (BioGRID) [PMID 33961781]; FGFR1 (BIND/BioGRID) [PMID 7537362]; FGFR4 (IntAct/BioGRID) [PMID 35384245]; FHIP1B (IntAct) [PMID 34882091]; GJA1 (BioGRID) [PMID 34079125]; GJD3 (BioGRID) [PMID 34079125]; GRAP2 (HPRD) [PMID 12084069]; GRB2 (BioGRID/HPRD) [PMID 9484780, 10488157]; HNRNPL (BioGRID) [PMID 28611215]; HRAS (BioGRID) [PMID 30639242]; IFITM3 (BioGRID) [PMID 34709727]; IL2RB (IntAct/BioGRID/HPRD) [PMID 12200137]; IL2RG (BioGRID/HPRD) [PMID 12200137]; JAK1 (BioGRID/HPRD) [PMID 12200137]; JAK3 (BioGRID/HPRD) [PMID 12200137]; KCNJ2 (IntAct) [PMID 32541000]; KDR (IntAct/BioGRID/HPRD) [PMID 15026417]; KIT (IntAct/BioGRID) [PMID 24728074]; KRAS (BioGRID) [PMID 30639242, 34079125]; LAMP1 (BioGRID) [PMID 34079125]; LAMP3 (BioGRID) [PMID 34079125]; LAMTOR1 (BioGRID) [PMID 34079125]; LAMTOR5 (IntAct/BioGRID) [PMID 23414517]; LAT (BioGRID/HPRD) [PMID 10488157, 12084069]; LCP2 (BioGRID/HPRD) [PMID 12084069].
SHB interacts with LYN (BioGRID) [PMID 34079125]; MET (IntAct/BioGRID) [PMID 24728074]; NCK2 (IntAct/BioGRID) [PMID 26186194, 28514442, 33961781]; NTAQ1 (IntAct/BioGRID) [PMID 28514442, 33961781]; OCLN (BioGRID) [PMID 34079125]; PDGFRA (HPRD) [PMID 10837138]; PDGFRB (BIND) [PMID 7537362]; PIK3R1 (BIND/BioGRID/HPRD) [PMID 7537362]; PLCG1 (BioGRID/HPRD) [PMID 10488157, 12084069]; PTPRA (BioGRID) [PMID 32062451]; RAB11A (BioGRID) [PMID 34079125]; RAB35 (BioGRID) [PMID 34079125]; RAB4A (BioGRID) [PMID 34079125]; RAB5A (BioGRID) [PMID 34079125]; RAB9A (BioGRID) [PMID 34079125]; RAC1 (BioGRID) [PMID 31871319]; RHOB (BioGRID) [PMID 34079125]; RHOJ (BioGRID) [PMID 31871319]; S100A2 (BioGRID) [PMID 33961781]; SLC31A1 (BioGRID) [PMID 33961781]; SLC39A1 (HPRD) [PMID 10477520]; SRC (BIND/BioGRID/HPRD) [PMID 7537362]; STX4 (BioGRID) [PMID 34079125]; STX6 (BioGRID) [PMID 34079125]; STX7 (BioGRID) [PMID 34079125].
SHB interacts with TRIM25 (BioGRID) [PMID 29117863]; VAV1 (BioGRID/HPRD) [PMID 12084069]; YWHAG (IntAct/BioGRID) [PMID 28514442, 33961781]; ZAP70 (BioGRID/HPRD) [PMID 12084069]; ZRANB1 (BioGRID) [PMID 35944360].